primary hyperparathyroidism
Xenopus laevis, Alliance of Genome Resources disease annotations

A hyperparathyroidism that is characterized by overproduction of parathyroid hormone and elevated levels of calcium in the blood.

Identifier: DOID:11202
Synonyms: familial primary hyperparathyroidism
Parent terms: is a hyperparathyroidism
Evidence codes: IEA electronic annotation

Associated genes (4):
- ccnd1.L (cyclin D1 L homeolog): implicated via orthology, IEA based on CCND1 (Hsa)
- ccnd1.S (cyclin D1 S homeolog): implicated via orthology, IEA based on CCND1 (Hsa)
- vdr.L (vitamin D receptor L homeolog): implicated via orthology, IEA based on VDR (Hsa)
- vdr.S (vitamin D receptor S homeolog): implicated via orthology, IEA based on VDR (Hsa)
